Organism: Mus musculus
Source: Mouse Genome Informatics, Mammalian Phenotype annotations of single-gene genotypes

Genes whose perturbation gives this phenotype (1):
- Bmp4 (bone morphogenetic protein 4): Bmp4<tm1Blh>/Bmp4<+> PMID:17275231

Phenotype: abnormal vestibulocollic reflex
any anomaly in the neural reflex which results from activation of afferents from the vestibular organs and uses neck movements to stabilize the head position in space
Identifier: MP:0006377
Synonyms: abnormal VCR; abnormal vestibulo-collic reflex
Parent terms: is a abnormal reflex; is a abnormal vestibular system physiology
